# Legg-Calve-Perthes disease

Organism: Homo sapiens
Source: GenCC gene-disease validity submissions

Genes (1):
- COL2A1 (collagen type II alpha 1 chain): strong (autosomal dominant, Labcorp Genetics (formerly Invitae)) PMID:150600 PMID:15930420; supportive (autosomal dominant, Orphanet) PMID:17394019 PMID:18512791

Identifier: MONDO:0007885
